CARF (Homo sapiens): relations recorded in curated interaction databases

CARF interacts with APP (BioGRID) [PMID 21244100, 21832049]; CEP55 (IntAct) [PMID 32814053]; CISH (IntAct) [PMID 32814053]; DDX21 (IntAct) [PMID 32814053]; HNRNPA1 (BioGRID) [PMID 22446626]; LMO3 (IntAct/BioGRID) [PMID 16189514]; PKM (IntAct) [PMID 24606918]; TRAF4 (IntAct) [PMID 32814053]; ZBTB38 (IntAct) [PMID 32814053].